Organism: Caenorhabditis elegans
Source: Alliance of Genome Resources disease annotations
Evidence codes: IEA electronic annotation

Associated genes (59):
- cyp-23A1 (CYtochrome P450 family): implicated via orthology, IEA based on CYP2D6 (Hsa)
- cyp-14A2 (CYtochrome P450 family): implicated via orthology, IEA based on CYP2D6 (Hsa)
- cyp-35B3 (CYtochrome P450 family): implicated via orthology, IEA based on CYP2D6 (Hsa)
- cyp-33C8 (CYtochrome P450 family): implicated via orthology, IEA based on CYP2D6 (Hsa)
- cdc-42 (Cell division control protein 42 homolog): marker via orthology, IEA based on CDC42 (Hsa)
- cyp-34A7 (CYtochrome P450 family): implicated via orthology, IEA based on CYP2D6 (Hsa)
- cyp-36A1 (putative cytochrome P450 CYP36A1): implicated via orthology, IEA based on CYP2D6 (Hsa)
- cyp-33B1 (CYtochrome P450 family): implicated via orthology, IEA based on CYP2D6 (Hsa)
- cyp-33C4 (CYtochrome P450 family): implicated via orthology, IEA based on CYP2D6 (Hsa)
- cyp-35D1 (putative cytochrome P450 cyp-35D1): implicated via orthology, IEA based on CYP2D6 (Hsa)
- cyp-35A3 (CYtochrome P450 family): implicated via orthology, IEA based on CYP2D6 (Hsa)
- cyp-35A1 (CYtochrome P450 family): implicated via orthology, IEA based on CYP2D6 (Hsa)
- cyp-33D1 (CYtochrome P450 family): implicated via orthology, IEA based on CYP2D6 (Hsa)
- cyp-33E1 (CYtochrome P450 family): implicated via orthology, IEA based on CYP2D6 (Hsa)
- K03B8.6 (uncharacterized protein): marker via orthology, IEA based on MMP9 (Hsa)
- cyp-35B1 (CYtochrome P450 family): implicated via orthology, IEA based on CYP2D6 (Hsa)
- cyp-33E2 (CYtochrome P450 family): implicated via orthology, IEA based on CYP2D6 (Hsa)
- cyp-34A1 (CYtochrome P450 family): implicated via orthology, IEA based on CYP2D6 (Hsa)
- cyp-34A8 (CYtochrome P450 family): implicated via orthology, IEA based on CYP2D6 (Hsa)
- dach-1 (CYtochrome P450 family): implicated via orthology, IEA based on CYP2D6 (Hsa)
- cyp-33C7 (CYtochrome P450 family): implicated via orthology, IEA based on CYP2D6 (Hsa)
- csp-1 (Caspase A subunit p16): marker via orthology, IEA based on CASP1 (Hsa)
- cyp-35A2 (CYtochrome P450 family): implicated via orthology, IEA based on CYP2D6 (Hsa)
- srp-2 (Serpin domain-containing protein): implicated via orthology, IEA based on SERPINE1 (Hsa) | marker via orthology, IEA based on SERPINE1 (Hsa)
- nhr-23 (Nuclear hormone receptor family member nhr-23): marker via orthology, IEA based on RORA (Hsa)
- fis-1 (FIS1-related protein fis-1): marker via orthology, IEA based on Fis1 (Rno)
- adm-2 (Disintegrin and metalloproteinase domain-containing protein adm-2): implicated via orthology, IEA based on ADAM33 (Hsa)
- fzo-1 (Transmembrane GTPase fzo-1): marker via orthology, IEA based on Mfn1 (Rno)
- cyp-34A10 (CYtochrome P450 family): implicated via orthology, IEA based on CYP2D6 (Hsa)
- fis-2 (FIS1-related protein fis-2): marker via orthology, IEA based on Fis1 (Rno)
- srp-8 (Serpin domain-containing protein): marker via orthology, IEA based on SERPINE1 (Hsa) | implicated via orthology, IEA based on SERPINE1 (Hsa)
- cyp-14A3 (CYtochrome P450 family): implicated via orthology, IEA based on CYP2D6 (Hsa)
- cyp-33C9 (CYtochrome P450 family): implicated via orthology, IEA based on CYP2D6 (Hsa)
- cyp-33A1 (CYtochrome P450 family): implicated via orthology, IEA based on CYP2D6 (Hsa)
- cyp-35B2 (CYtochrome P450 family): implicated via orthology, IEA based on CYP2D6 (Hsa)
- haf-7 (HAlF transporter (PGP related)): implicated via orthology, IEA based on TAP1 (Hsa)
- cyp-35A5 (CYtochrome P450 family): implicated via orthology, IEA based on CYP2D6 (Hsa)
- cyp-34A2 (CYtochrome P450 family): implicated via orthology, IEA based on CYP2D6 (Hsa)
- cyp-33C1 (CYtochrome P450 family): implicated via orthology, IEA based on CYP2D6 (Hsa)
- rde-4 (DRBM domain-containing protein): marker via orthology, IEA based on PRKRA (Hsa)
- cyp-33C5 (CYtochrome P450 family): implicated via orthology, IEA based on CYP2D6 (Hsa)
- cyp-44A1 (putative cytochrome P450 CYP44): marker via orthology, IEA based on CYP27B1 (Hsa)
- csp-2 (Putative inactive caspase subunit p14): marker via orthology, IEA based on CASP1 (Hsa)
- cyp-33C2 (CYtochrome P450 family): implicated via orthology, IEA based on CYP2D6 (Hsa)
- nex-3 (Annexin): marker via orthology, IEA based on ANXA1 (Hsa)
- cyp-33C3 (CYtochrome P450 family): implicated via orthology, IEA based on CYP2D6 (Hsa)
- cyp-33D3 (CYtochrome P450 family): implicated via orthology, IEA based on CYP2D6 (Hsa)
- eat-3 (Dynamin-like GTPase OPA1, mitochondrial): marker via orthology, IEA based on Opa1 (Rno)
- cyp-33C6 (CYtochrome P450 family): implicated via orthology, IEA based on CYP2D6 (Hsa)
- cyp-34A6 (CYtochrome P450 family): implicated via orthology, IEA based on CYP2D6 (Hsa)
- haf-8 (HAlF transporter (PGP related)): implicated via orthology, IEA based on TAP1 (Hsa)
- cyp-14A5 (CYtochrome P450 family): implicated via orthology, IEA based on CYP2D6 (Hsa)
- cyp-34A9 (CYtochrome P450 family): implicated via orthology, IEA based on CYP2D6 (Hsa)
- cyp-35A4 (CYtochrome P450 family): implicated via orthology, IEA based on CYP2D6 (Hsa)
- cdh-8 (Cadherin domain-containing protein): marker via orthology, IEA based on PCDH1 (Hsa)
- cyp-33C11 (CYtochrome P450 family): implicated via orthology, IEA based on CYP2D6 (Hsa)
- cyp-34A5 (CYtochrome P450 family): implicated via orthology, IEA based on CYP2D6 (Hsa)
- mif-1 (L-dopachrome isomerase): marker via orthology, IEA based on MIF (Hsa)
- cyp-35C1 (CYtochrome P450 family): implicated via orthology, IEA based on CYP2D6 (Hsa)

Further genes annotated to more specific terms (56):
- gst-44 (Glutathione S-transferase omega)
- pgp-2 (ABC-type xenobiotic transporter)
- F56A4.3 (GST N-terminal domain-containing protein)
- F56A4.4 (GST N-terminal domain-containing protein)
- ctl-2 (Peroxisomal catalase 1)
- gop-1 (Protein CLEC16A homolog)
- Y45F10D.7 (Small-subunit processome Utp21 domain-containing protein)
- sex-1 (Steroid hormone receptor family member cnr14)
- poml-3 (SMP-30/Gluconolactonase/LRE-like region domain-containing protein)
- xpc-1 (XPC (Xeroderma Pigmentosum group C) DNA repair gene homolog)
- gst-25 (Glutathione S-transferase)
- ctl-1 (Catalase-2)
- pgp-14 (P-glycoprotein 14)
- ver-3 (Tyrosine-protein kinase receptor ver-3)
- Y45G12C.3 (GST N-terminal domain-containing protein)
- pgp-6 (P-GlycoProtein related)
- zmp-5 (Peptidase metallopeptidase domain-containing protein)
- poml-2 (Arylesterase)
- ver-4 (Tyrosine-protein kinase receptor ver-4)
- gsto-1 (Glutathione transferase omega-1)
- poml-4 (Arylesterase)
- gsto-2 (putative glutathione transferase omega-2)
- gnrr-4 (G-protein coupled receptors family 1 profile domain-containing protein)
- ercc-1 (ERCC1-like central domain-containing protein)
- tkr-2 (G-protein coupled receptors family 1 profile domain-containing protein)
- pgp-12 (P-GlycoProtein related)
- cht-1 (putative endochitinase)
- Y46B2A.3 (Fibrinogen C-terminal domain-containing protein)
- pgp-9 (P-GlycoProtein related)
- gst-41 (glutathione transferase)
- cyp-33C12 (CYtochrome P450 family)
- egrh-1 (Early growth response factor homolog 1)
- pgp-4 (P-GlycoProtein related)
- pgp-8 (P-GlycoProtein related)
- cnp-2 (Calcineurin-interacting protein 2)
- zyx-1 (Zyxin)
- F25D1.3 (Interleukin-17)
- mec-6 (Mechanosensory abnormality protein 6)
- pat-3 (Integrin beta pat-3)
- pgp-3 (Multidrug resistance protein pgp-3)
- C02D5.4 (Glutathione S-transferase omega)
- egl-4 (cGMP-dependent protein kinase;cGMP-dependent protein kinase egl-4)
- pgp-1 (Multidrug resistance protein pgp-1)
- ced-9 (Apoptosis regulator ced-9)
- pgp-5 (P-GlycoProtein related)
- tns-1 (Tensin homolog)
- gsto-3 (GST N-terminal domain-containing protein;Glutathione-dependent dehydroascorbate reductase)
- egrh-2 (C2H2-type domain-containing protein)
- ctl-3 (Catalase)
- pgp-7 (P-GlycoProtein related)
- acn-1 (Inactive angiotensin-converting enzyme-related protein)
- ver-1 (Protein ver-1)
- pik-1 (Pelle-like serine/threonine-protein kinase pik-1)
- gst-23 (Glutathione S-transferase)
- gst-10 (Glutathione S-transferase P 10;glutathione transferase)
- gst-1 (Glutathione S-transferase P)

Disease: rhinitis
A upper respiratory infectious disease which involves irritation and inflammation of the mucous membrane of the nose due to viruses, bacteria or irritants. The inflammation results in generation of excessive amounts of mucus leading to runny nose, as well as nasal congestion and post-nasal drip.
Identifier: DOID:4483
Synonyms: nasal catarrh; rhinitides; runny nose
Parent terms: is a nasal cavity disease; is a Inflammation; is a Respiratory Tract Infections
Child terms with annotated genes: allergic rhinitis (95)
